posterior cardinal vein
Danio rerio, FishEnrichr library Phenotype GeneRIF

Set type: genes linked to the term through PubMed papers that mention both

Genes (13):
vegfc, vegfaa, cxcl12a, flt4, shha, rasgrp4, kdrl, mafba, wnk1b, calcrla, s1pr1, sele, mir126a
